TAP complex
Xenopus laevis, Gene Ontology annotations

A heterodimer composed of the subunits TAP1 and TAP2 (transporter associated with antigen presentation). Functions in the transport of antigenic peptides from the cytosol to the lumen of the endoplasmic reticulum.

Identifier: GO:0042825
Synonyms: transporter associated with antigen presentation
Parent terms: is a membrane protein complex; is a endoplasmic reticulum protein-containing complex; part of MHC class I peptide loading complex
Aspect: cellular component
Evidence codes: IEA electronic annotation

Genes annotated directly (1):
- tap2.L (transporter 2, ATP-binding cassette, sub-family B (MDR/TAP) L homeolog): part of, IEA
